GO term: methylenetetrahydrofolate dehydrogenase (NAD+) activity
Species: Sus scrofa
Database: Gene Ontology annotations
Description: Catalysis of the reaction: (6R)-5,10-methylene-5,6,7,8-tetrahydrofolate + NAD+ = (6R)-5,10-methenyltetrahydrofolate + NADH.
Identifier: GO:0004487
Parent terms: is a oxidoreductase activity, acting on the CH-NH group of donors, NAD or NADP as acceptor
Aspect: molecular function
Evidence codes: IBA biological aspect of ancestor; IEA electronic annotation

Genes annotated directly (1):
- MTHFD2 (methylenetetrahydrofolate dehydrogenase (NADP+ dependent) 2, methenyltetrahydrofolate cyclohydrolase): enables, IEA; IBA
